Gene set: Myofibroma (Morphologic Abnormality)
Species: Homo sapiens
Database: Harmonizome dataset DisGeNET Gene-Disease Associations
Link: https://www.disgenet.org/browser/0/1/0/C1266121
Set type: disease
Association: gene-disease associations curated from genetic association studies
Measurement: genetic association by data aggregation from genome-wide association and other genetic association studies

Genes (13):
- ACTB (actin beta)
- ACVRL1 (activin A receptor like type 1)
- CALD1 (caldesmon 1)
- CD34 (CD34 molecule)
- CTNNB1 (catenin beta 1)
- DES (desmin)
- HMGA2 (high mobility group AT-hook 2)
- PDGFRB (platelet derived growth factor receptor beta)
- RELA (RELA proto-oncogene, NF-kB subunit)
- SLPI (secretory leukocyte peptidase inhibitor)
- SMO (smoothened, frizzled class receptor)
- SRF (serum response factor)
- VIM (vimentin)
